GOBP_SNRNA_TRANSPORT
Mus musculus, MSigDB 2026.2.Mm, GO biological process

snRNA transport

Exact source: GO:0051030

Members (8):
Ncbp1, Rasl2-9, Snupn, Ncbp2, Ncbp3, 1700009N14Rik, Ran, Phax
